Organism: Homo sapiens
Source: CellMarker 2.0
Tissue: Endoderm
Condition: normal

Marker genes (7):
- CER1 (cerberus 1, DAN family BMP antagonist): experiment (PMID 34291282)
- CXCR4 (C-X-C motif chemokine receptor 4): experiment (PMID 34291282)
- EOMES (eomesodermin): experiment (PMID 34291282)
- GATA6 (GATA binding protein 6): experiment (PMID 34291282)
- HDHD5-AS1 (HDHD5 antisense RNA 1): reported as CECR4; experiment (PMID 32588900)
- LEFTY1 (left-right determination factor 1): experiment (PMID 34291282)
- SOX17 (SRY-box transcription factor 17): experiment (PMID 34291282)

Cell type: Definitive endoderm cell, Endoderm
Cell Ontology: CL:0000223
Papers: scIGANs: single-cell RNA-seq imputation using generative adversarial networks. Nucleic acids research 2020 (PMID 32588900) | Codependency and mutual exclusivity for gene community detection from sparse single-cell transcriptome data. Nucleic acids research 2021 (PMID 34291282)
